Gene list: PMC6816781 F6
Species: Homo sapiens
Database: Enrichr library PFOCR Pathways 2023
Study: PMC6816781
Set type: genes read from a pathway figure of a published paper
Resource: https://pfocr.wikipathways.org/

Genes (11):
CDK1, CDK2, CDK4, CDK6, LSS, SMAD1, SMAD2, SMAD3, SMAD4, SMAD5, WEE1
